PD001400
Homo sapiens, Probes & Drugs

Targets (17):
- GRIA1 (glutamate ionotropic receptor AMPA type subunit 1): biochemical pActivity 5.17
- GRIA2 (glutamate ionotropic receptor AMPA type subunit 2): biochemical pActivity 5.17
- GRIA3 (glutamate ionotropic receptor AMPA type subunit 3): biochemical pActivity 5.17
- GRIA4 (glutamate ionotropic receptor AMPA type subunit 4): biochemical pActivity 5.17
- GRIK1 (glutamate ionotropic receptor kainate type subunit 1): biochemical pActivity 4.49
- GRIK2 (glutamate ionotropic receptor kainate type subunit 2): biochemical pActivity 4.49
- GRIK3 (glutamate ionotropic receptor kainate type subunit 3): biochemical pActivity 4.49
- GRIK4 (glutamate ionotropic receptor kainate type subunit 4): biochemical pActivity 4.49
- GRIK5 (glutamate ionotropic receptor kainate type subunit 5): biochemical pActivity 4.49
- GRIN1 (glutamate ionotropic receptor NMDA type subunit 1): biochemical pActivity 6.34
- GRIN2A (glutamate ionotropic receptor NMDA type subunit 2A): biochemical pActivity 6.34
- GRIN2B (glutamate ionotropic receptor NMDA type subunit 2B): biochemical pActivity 6.34
- GRIN2C (glutamate ionotropic receptor NMDA type subunit 2C): biochemical pActivity 6.34
- GRIN2D (glutamate ionotropic receptor NMDA type subunit 2D): biochemical pActivity 6.34
- GRIN3A (glutamate ionotropic receptor NMDA type subunit 3A): biochemical pActivity 6.34
- GRIN3B (glutamate ionotropic receptor NMDA type subunit 3B): biochemical pActivity 6.34
- LMNA (lamin A/C): biochemical pActivity 4.6
